Relations of Homo sapiens CDC42EP3 in curated interaction databases, through Pathway Commons

CDC42EP3 interacts with ARL15 (BioGRID) [PMID 35844135]; ARL6 (BioGRID) [PMID 35844135]; CDC42 (BIND/IntAct/BioGRID/HPRD) [PMID 9535835, 10490598, 20936779, 31478661, 31871319]; COPE (IntAct/BioGRID) [PMID 32296183]; DAPK1 (IntAct/BioGRID) [PMID 29513927]; HNF4A (BIND) [PMID 14988562]; HNRNPL (BioGRID) [PMID 28611215]; LRRK1 (IntAct/BioGRID) [PMID 24947832, 29513927]; LRRK2 (IntAct/BioGRID) [PMID 24947832, 29513927]; MBD2 (IntAct) [PMID 27593931]; MFHAS1 (IntAct/BioGRID) [PMID 29513927]; MON1B (BioGRID) [PMID 33961781]; RHOQ (BIND/BioGRID/HPRD) [PMID 10490598]; SEPTIN6 (BioGRID) [PMID 11584266]; SEPTIN7 (BioGRID) [PMID 11584266]; SNCA (BioGRID) [PMID 18541383]; SRPK1 (IntAct/BioGRID) [PMID 23602568]; UMPS (IntAct/BioGRID/HPRD) [PMID 16169070].